# type 2 muscle fiber atrophy

Organism: Homo sapiens
Source: Harmonizome dataset HPO Gene-Disease Associations
Set type: phenotype
Association: gene-phenotype associations by mapping disease genes to disease phenotypes
Measurement: association by data aggregation

Atrophy (wasting) affecting primary type 2 muscle fibers. This feature in general can only be observed on muscle biopsy. (Human Phenotype Ontology, HP_0003554)

Genes (10):
MUSK, CHAT, COLQ, CHRNE, SARS2, RAPSN, CHRNA1, CNBP, CHRNB1, CHRND

Link: http://compbio.charite.de/hpoweb/showterm?id=HP:0003554
